Organism: Homo sapiens
Source: ChEA3 tissue library, circulatory
Content: genes co-expressed with the factor in samples of this tissue

Co-expressed genes (300):
ITK, CD226, BRWD3, KANSL1, ZBTB25, HECA, HYCC2, ZNF33A, CREBRF, SPN, SLA, PTPRC, NCKAP1L, TUT4, ZNF430, ZNF292, ZNF793, N4BP2L2, RFX3, NFAM1, ZNF345, C9orf72, TNRC6B, ACAP1, GLCCI1,
SCML4, ZNF652, MBTD1, KDM7A, MAP3K2, ZFP14, PARP8, ZNF506, ZFP36L2, ZNF253, C12orf76, BIN2, TRIM73, STK4, PAPOLG, CLEC7A, IKZF2, CEP85L, ARHGEF6, CLK1, AP000769.1, REL, EVI2A, N4BP2L1, SYK,
PLXNC1, VAV1, RPS6KA5, FGD2, MYO1F, IKZF3, ZNF383, RNF125, DOCK8, C5AR2, ADAM28, SGK3, SMCHD1, CSF3R, ATRX, CCDC88B, PPP2R5C, LCP1, ZNF43, GLB1L3, GPRIN3, KLRD1, SIDT1, TMC8, SRGAP3,
ZC3H12D, FBXL20, RHD, SIGLEC10, CCDC7, CYTIP, MED28, GCSAML, ZNF554, SLFN12L, ZFAND5, CD84, IL10RA, TRIM52, IKZF1, PARVG, ZKSCAN3, FAM221A, ERO1B, ZBTB44, AUTS2, IQGAP2, ABRAXAS1, C2orf92, SPIB,
TC2N, MAF, ALG13, ARL17B, INO80D, FOXN3, DAPP1, BAGE2, PRDM7, ZNF37BP, SLC11A1, IL16, SLC30A2, SLC27A5, GPR82, USP15, GABPB2, TET2, ZNF224, HLA-DQA1, PDE6A, PDE3B, HELB, SCAF11, DLEU1,
ZC3H6, SAG, ZNF483, SEC14L5, ARHGAP15, MPP7, RP11-33B1.1, PLG, GPCPD1, NIBAN3, LYST, PATL2, RSRP1, ATXN7, ZNF891, ZNF431, ARID4A, RBM39, RSBN1, AAK1, N4BP2, AKNA, MARCHF1, IYD, GPR155,
DBT, MTND4P7, ZNF675, GSAP, AP4S1, IKZF5, C4orf36, SLC24A4, BRWD1, EYS, CFAP74, PNISR, IRAG2, ZNF571, QTMAN, TRIM13, PHC3, MYCBPAP, FGFR1OP2, PTBP2, CAPS, LRRC37BP1, ZNF493, NKTR, CLK4,
CD28, TCF7, SNX20, ZNF101, ZBTB10, GTF2IP20, GSDMB, FYB1, KAT2B, TTC39B, IPCEF1, OXNAD1, OPRD1, PUS10, RPS20P22, CYTH4, FAM227A, PHIP, ZEB2, PAG1, CROCCP3, SORL1, ZNF141, CARF, PIAS2,
FCHO2, TBC1D15, SLC14A2, RP5-1000K24.2, PRSS27, MNDA, IL7R, MBD5, RP5-1049G16.4, GPR34, GPR83, EIF4E3, ATOSA, MDM4, CRLF3, TCEANC, UBE2Q2P2, RGS1, DOCK8-AS1, RP11-386I23.1, LRRC37A2, ZNF546, TMEM213, FHIT, GPR18,
MAK, SCIMP, RNPC3, TBC1D10C, LDLRAD4, JMJD1C, LHFPL5, CD302, PTEN, RP11-1023L17.1, CBLB, STAG3L3, TENM1, USP49, BBIP1, ZNF774, NPIPB4, RREB1, TXK, RBPJ, RP11-605P22.1, SASH3, ZNF791, KRABD5, SUZ12P1,
INTS6, PNRC1, ADGRE2, TSC22D3, CATSPER2, ZNF254, CLEC2D, CFAP97D1, TRAJ46, WHAMMP3, FOXO3, ZNF518A, ASPA, SNX29P2, DCP2, NIPBL, BRD10, NPL, BCL2, SELL, SLC35E3, ARID1B, KAT6A, AVIL, PTPN2,
HELZ, ARIH1, TCF23, TRGJP2, SH2D6, PGBD2, ZNF382, RP11-153M7.3, ACSBG1, CCDC30, RNF138, NANOG, STK17B, GTF2IRD2, PLGLB1, SIGLEC8, RBBP8P1, KIF6, LRRC37A3, ZNF831, TDRD6, PDE7A, ARID2, LAX1, INTS6L

Transcription factor: SATB1 (SATB homeobox 1)
